Disease: congenital disorder of glycosylation Ig
Species: Drosophila melanogaster
Database: Alliance of Genome Resources disease annotations
Description: A congenital disorder of glycosylation I that is characterized by facial dysmorphism (prominent forehead, large ears, thin upper lip), generalized hypotonia, feeding difficulties, moderate to severe developmental delay, progressive microcephaly, frequent upper respiratory tract infections due to impaired immunity with decreased immunoglobulin levels, and decreased coagulation factors and has material basis in homozygous or compound heterozygous mutation in the gene encoding dolichyl-P-mannose:Man-7-GlcNAc-2-PP-dolichyl-alpha-6-mannosyltransferase on chromosome 22q13.
Identifier: DOID:0080559
Synonyms: ALG12-congenital disorder of glycosylation; ALG12-RELATED DISORDER; CDG1G; CDG Ig; CDGIg; congenital disorder of glycosylation 1g
Parent terms: is a congenital disorder of glycosylation type I; is a autosomal recessive disease
Evidence codes: IEA electronic annotation

Associated genes (1):
- Alg12 (Alg12 alpha-1,6-mannosyltransferase): implicated via orthology, IEA based on ALG12 (Hsa)
